microRNA set: TRAM-dependent toll-like receptor 4 signaling pathway
Species: Homo sapiens
Database: miEAA, miRPathDB GO Biological process mature

microRNAs (2):
- hsa-miR-21-5p
- hsa-miR-155-5p
